Organism: Homo sapiens
Source: Human Phenotype Ontology gene annotations

Genes with this phenotype in their diseases (13):
- AKT1 (AKT serine/threonine kinase 1): Meningioma (ORPHA:2495, very rare)
- BAP1 (BRCA1 associated deubiquitinase 1): Meningioma (ORPHA:2495, very rare)
- NF2 (NF2, moesin-ezrin-radixin like (MERLIN) tumor suppressor): Meningioma (ORPHA:2495, very rare)
- PDGFB (platelet derived growth factor subunit B): Meningioma (ORPHA:2495, very rare)
- PIK3CA (phosphatidylinositol-4,5-bisphosphate 3-kinase catalytic subunit alpha): Meningioma (ORPHA:2495, very rare)
- SLC34A2 (solute carrier family 34 member 2): pulmonary alveolar microlithiasis (OMIM:265100)
- SMARCB1 (SWI/SNF related BAF chromatin remodeling complex subunit B1): Meningioma (ORPHA:2495, very rare)
- SMARCE1 (SWI/SNF related BAF chromatin remodeling complex subunit E1): Meningioma (ORPHA:2495, very rare)
- SMO (smoothened, frizzled class receptor): Meningioma (ORPHA:2495, very rare)
- SMPD1 (sphingomyelin phosphodiesterase 1): Chronic visceral acid sphingomyelinase deficiency (ORPHA:77293, frequent)
- SUFU (SUFU negative regulator of hedgehog signaling): Meningioma (ORPHA:2495, very rare)
- TERT (telomerase reverse transcriptase): Meningioma (ORPHA:2495, very rare)
- TRAF7 (TNF receptor associated factor 7): Meningioma (ORPHA:2495, very rare)

Phenotype: Progressive pulmonary function impairment
Identifier: HP:0006520
Parent terms: is a Abnormal respiratory system physiology
